Organism: Macaca mulatta
Source: Gene Ontology annotations
Aspect: biological process
Evidence codes: IEA electronic annotation

Genes annotated directly: involved in, IEA (8):
GUCA2B, PRICKLE1, PLEC, BLOC1S6, RASAL2, NPR2, GHRH, EP300

GO term: multicellular organism growth
The increase in size or mass of an entire multicellular organism, as opposed to cell growth.
Identifier: GO:0035264
Parent terms: is a multicellular organismal process; is a developmental growth
